# GO0030513 positive regulation of bmp signaling pathway

Organism: Mus musculus
Source: miEAA, miRWalk GO mature

microRNAs (24):
- mmu-miR-106b-5p
- mmu-miR-122-5p
- mmu-miR-124-3p
- mmu-miR-146a-5p
- mmu-miR-149-5p
- mmu-miR-15a-5p
- mmu-miR-17-5p
- mmu-miR-181a-5p
- mmu-miR-18a-5p
- mmu-miR-1a-3p
- mmu-miR-20a-5p
- mmu-miR-219a-5p
- mmu-miR-23b-3p
- mmu-miR-24-3p
- mmu-miR-27b-3p
- mmu-miR-30e-5p
- mmu-miR-324-3p
- mmu-miR-340-5p
- mmu-miR-34a-5p
- mmu-miR-370-3p
- mmu-miR-455-3p
- mmu-miR-471-5p
- mmu-miR-7b-5p
- mmu-miR-9-5p
